CYP4F12 (Homo sapiens): relations recorded in curated interaction databases

CYP4F12 interacts with CFTR (IntAct) [PMID 35156780]; CREB3 (IntAct) [PMID 31515488]; CYP4F2 (IntAct/BioGRID) [PMID 28514442, 33961781]; CYP4F8 (IntAct/BioGRID) [PMID 28514442, 33961781]; HSPA6 (IntAct/BioGRID) [PMID 21988832]; MEOX2 (BioGRID) [PMID 32296183]; PKM (IntAct) [PMID 24606918]; POLE2 (IntAct/BioGRID) [PMID 28514442, 33961781]; SOD2 (BioGRID) [PMID 21988832]; TIMMDC1 (IntAct/BioGRID) [PMID 32296183]; ZBTB18 (IntAct/BioGRID) [PMID 28514442, 33961781].